DNA replication preinitiation complex
Arabidopsis thaliana, Gene Ontology annotations

A protein-DNA complex assembled at eukaryotic DNA replication origins immediately prior to the initiation of DNA replication. The preinitiation complex is formed by the assembly of additional proteins onto an existing prereplicative complex. In budding yeast, the additional proteins might include Cdc45p, Sld2p, Sld3p, Dpb11p, DNA polymerases, and others; in fission yeast the GINS complex is present.

Identifier: GO:0031261
Synonyms: pre-IC
Parent terms: is a protein-DNA complex; is a nuclear protein-containing complex; part of nucleoplasm
Child terms with annotated genes: GINS complex (3); CMG complex (1)
Aspect: cellular component
Evidence codes: IBA biological aspect of ancestor; IDA direct assay

Genes annotated directly (3):
- ORC3 (origin recognition complex subunit 3): part of, IBA
- CDC45 (cell division cycle 45): part of, IBA
- ABAP1 (ARMADILLO BTB protein 1): part of, IDA PMID:18818695; IBA

Further genes annotated to more specific terms (3):
SLD5, PSF1, PSF2
